ZNF397 (zinc finger protein 397)
Homo sapiens, DoRothEA, low-confidence levels D and E

Confidence scale: A (highest, curated) to E (lowest, predicted from motifs or co-expression)

Confidence E, negative mode of regulation (427):
AARSD1, ACIN1, ADNP, AGO3, AKAP10, AKAP11, ALG10B, ALKBH6, ALPK1, ANAPC1, ANAPC4, ANGEL1, ANGEL2, ANKAR, ANKRD42, APAF1, ARNT, ATAD2B, ATF7, ATG12, ATM, ATR, ATXN2, ATXN3, AVL9,
BBIP1, BBS1, BBS10, BCLAF3, BRD8, BRWD1, BTN2A1, BUB3, C12orf76, C15orf40, C2CD3, C2orf68, CAND1, CAPRIN2, CARF, CASP8AP2, CBFA2T2, CCAR1, CCDC174, CCDC66, CCDC93, CCNT2, CCP110, CDAN1, CDK13,
CELF1, CEP44, CEP83, CEP97, CEPT1, CLCC1, CLK4, COX11, CPSF6, CPSF7, CRBN, CREBZF, CRYZL1, CSPP1, CWC22, DCAF16, DCAF17, DCLRE1C, DCP2, DDX17, DDX55, DICER1, DMTF1, DNAJB14, EDRF1,
EFCAB13, ELP1, ELP2, EPG5, EPM2AIP1, ERCC6, EXOC1, EXOSC2, EXOSC3, EXOSC8, EXOSC9, EYA3, EZH1, FAN1, FBXO22, FKBP15, FMR1, FOXJ3, FRA10AC1, FSAF1, FUBP1, GABPB2, GATAD1, GGNBP2, GIT2,
GOLGA1, GOPC, GPALPP1, GPATCH2L, GPATCH8, GPBP1L1, GTF2H2, GTF2H2C, GTPBP10, HARS2, HAUS6, HMG20A, HYCC2, ICE2, INO80D, INPP5B, INTS2, INTS4, INTS8, IRAK4, JRK, JRKL, KANSL1L, KANSL3, KHDC4,
KIAA0753, KIAA1328, KIF27, KIN, KLHL28, KMT5B, KRABD5, KRIT1, LHX4, LONP2, LRCH3, LRIG2, MAML1, MAN2A2, MAP3K7, MAPKAPK5, MARF1, MATR3, MAU2, MBD1, MCM3AP, MCM9, MDM4, MED12, MED17,
MED23, MED28, MED6, METTL3, MGA, MIPOL1, MITD1, MKNK1, MLH3, MLLT6, MON2, MOSMO, MPHOSPH8, MSL2, MTAP, MTX3, N4BP2L2, NAA16, NAPEPLD, NCBP1, NCBP3, NEK9, NEMF, NFATC2IP, NFYA,
NHLRC2, NOL8, NPAT, NPIPA7, NR2C2, NSD3, NUP160, NUP43, ORC2, ORC4, OTUD3, PABIR2, PAXBP1, PCID2, PCNX4, PEX1, PEX26, PHC3, PHF20L1, PHF6, PHF8, PHIP, PIAS2, PKN2, PMS1,
PNPT1, POLG2, POLH, POLI, POLK, PPHLN1, PPWD1, PRDM2, PRP4K, PRPF3, PRPF38A, PRR14L, PRR3, PSME3IP1, PTAR1, PTCD3, PUM2, PURB, PUS7L, R3HCC1L, R3HDM2, RABL2A, RABL2B, RAD50, RALGAPA1,
RBM12B, RBM26, RBM4, RBM5, RNF169, RNF34, RNPC3, RPAIN, RPAP2, RSRP1, RUFY2, S100PBP, SCAF11, SCAI, SCYL3, SEC61A2, SETDB1, SHPRH, SLC60A2, SLF2, SMAD4, SMAD5, SMARCAD1, SMARCC2, SMC5,
SMYD4, SNAPC3, SNRNP48, SP110, SPDYE5, SPG11, SPIN3, SRRM1, ST7L, STX17, STXBP4, SUPT20H, SUPT7L, SYNRG, TAF1, TARDBP, TAS2R4, TASOR, TCEANC2, TCHP, TET2, THADA, THAP6, THOC2, TIAL1,
TMEM138, TMEM161B, TMEM212, TMEM260, TNRC6B, TRAF6, TRAPPC11, TRAPPC6B, TRIM52, TRIM56, TRMT10B, TRMT13, TRNT1, TSLIG2, TTBK2, TTC14, TTC17, TUBE1, TUT4, TYW5, U2SURP, UBA5, UBAP1L, UBN2, UHRF2,
UPF3B, USP28, USP45, USP49, USPL1, VHL, VPS13C, VPS36, WASHC4, WDR11, WDR33, WDR73, WDR75, XIAP, XPNPEP3, YIPF4, ZBED5, ZBTB1, ZBTB25, ZBTB26, ZBTB34, ZBTB37, ZC3H8, ZCCHC8, ZCCHC9,
ZDHHC17, ZDHHC21, ZFC3H1, ZFP14, ZFP30, ZFP62, ZFYVE26, ZKSCAN1, ZKSCAN3, ZMYM1, ZMYM6, ZNF112, ZNF12, ZNF160, ZNF169, ZNF17, ZNF175, ZNF182, ZNF197, ZNF207, ZNF214, ZNF225, ZNF226, ZNF227, ZNF23,
ZNF230, ZNF234, ZNF24, ZNF260, ZNF264, ZNF274, ZNF280D, ZNF283, ZNF292, ZNF302, ZNF320, ZNF322, ZNF326, ZNF333, ZNF343, ZNF347, ZNF354B, ZNF354C, ZNF37A, ZNF417, ZNF445, ZNF451, ZNF484, ZNF506, ZNF507,
ZNF510, ZNF512, ZNF518A, ZNF525, ZNF529, ZNF546, ZNF549, ZNF550, ZNF558, ZNF565, ZNF568, ZNF572, ZNF573, ZNF585A, ZNF587, ZNF594, ZNF605, ZNF611, ZNF615, ZNF621, ZNF623, ZNF638, ZNF641, ZNF655, ZNF665,
ZNF674, ZNF677, ZNF701, ZNF708, ZNF736, ZNF765, ZNF766, ZNF780A, ZNF780B, ZNF785, ZNF791, ZNF793, ZNF8, ZNF808, ZNF81, ZNF84, ZNF841, ZNF850, ZNF891, ZNF91, ZNHIT6, ZRANB2, ZSCAN12, ZSCAN29, ZSCAN30,
ZSCAN9, ZZZ3
